# HT1197

Organism: Homo sapiens
Source: Harmonizome dataset CCLE Cell Line Gene Expression Profiles
Set type: cell line
Association: gene-cell line associations by differential expression of gene across cell lines
Measurement: gene expression by microarray

High expression (372):
SPRR3, BBS9, ODAPH, DCAF4L1, CTAGE1, LOC221122, FBN2, MGME1, OLR1, ZNF765, UACA, KAT14, CLTB, MOB3B, LOC151760, TSKS, LOC100507140, SLC27A6, C10orf67, KATNBL1, ASAP3, LOC100505878, IFI6, ELOVL1, CDA,
VXN, EPHA1, HSD3B1, ZNF410, MYO7A, CFAP107, SYT16, TMEM52B, KRABD5, CRYBG2, CSF2RA, SLC16A1, LOC100505978, STK35, ISG15, ZNF823, SIGLEC11, DSC2, DSCR8, SPTLC3, KRT24, ITPRID2, UBR4, IL36RN, BLOC1S2,
OSTF1, C1orf174, ABCG2, PTPRF, SIGLEC16, PET117, HIC2, TMEM230, CST5, ACOX1, ART4, CBR3-AS1, HYAL4, DNAJC15, TCP11L1, ZFY-AS1, SLCO2A1, GFOD1, LILRB5, FDX1, DAOA, DTNB, PPT2, FLVCR2, LYPLA1,
CHCT1, LOC100506406, IQCF6, GJA5, PP14571, RAB14, TPPP2, CALR3, NSFL1C, UPK1B, IQCF2, IFI27, RAB2A, MYH15, NPY4R, KLF8, DDX60L, CDKL3, EPB41L3, LOC340107, MPP7, PANK2, ADIG, OR52A1, LALBA,
GLRX, FSHB, HSPB8, CCL21, RHOD, TNXB, SSTR5, RGS10, PTPN4, TNFRSF10C, PCDH11Y, HSPB9, DUSP11, SSX3, CST6, SMR3A, SMCO3, LY6G6C, ZPLD1, MAP1LC3C, SLITRK1, DRC7, ITSN1, PIWIL2, EVI5,
DENR, SMYD2, SPIN1, COX4I2, SLC30A1, VGLL3, MYH6, PCDHA2, LIPG, ARID3A, MYF6, AUNIP, DNAJC21, PINK1, MYOZ1, ALOXE3, HEATR5A, LOC728730, ADK, ERVW-1, TAB3, HPR, DSG1, NDFIP2, CDKL5,
CLDN6, B4GALT4, NLRP9, CLEC4G, SMIM5, TMPRSS11E, CCL27, MSX2, BFSP1, HSF2BP, PKP2, SP100, CD99P1, SEPTIN8, ANKFN1, TIGAR, PCNX2, RNF217, LOC100288123, KRTAP4-9, TNNT3, NR1H3, YBX3, PROM2, CYP11A1,
LAIR2, RS1, TEX35, NALCN, SLC22A6, LOC100506679, FGD6, TXLNGY, DVL1, SLC1A6, UBL3, KHDC1L, SNX30, LYRM1, PRDM9, SLC9A1, IL36B, S100A10, PAQR7, NXF5, CPEB4, GOT1L1, NUBPL, VAMP7, RAB12,
EQTN, PATE1, TNP1, SNORD8, ATG9B, MAVS, ENPP7, MED18, ZNF300P1, SKP2, LINC00314, PKD1L2, ENDOD1, MRPL52, TUFT1, RNLS, NAA11, LOC100507630, JCAD, DOCK5, FMR1, SPAG8, NET1, STAT4, GLB1L3,
DDB2, GRAMD2B, SH2D1B, KCNK1, EDDM3A, HSD3B2, MYH8, ERP27, PRB1, DHDDS, CHMP5, OR4D1, GPR37L1, NLRP14, EPSTI1, KRT33B, GSC2, PARG, LYPD5, RGS9, STK3, FAM169A, ENDOU, DSPP, KLRD1,
SGMS1, LHX4, CRIP1, TSPAN14, IL3, SIRPB2, B3GAT1-DT, ZAN, OSR2, RRM2B, CLIP1, TAC4, CTPS1, TINAGL1, SLC30A2, CEP85, GCNT4, IL25, SLAMF8, LOC100506368, F13B, PRR9, TMOD3, SCT, KANK4,
CIMIP6, FATE1, FMNL2, UBLCP1, NADK2, LOC100506790, XRCC4, TRIML2, IGFL2, APRG1, MAGI1-IT1, DEPDC7, PLCXD3, ADAMTSL4, C1orf105, RAP2B, MKRN7P, CLEC1A, PSTPIP2, DUSP14, TBCCD1, GRIK1-AS1, SEC23B, DIAPH3, SPTLC2,
CASQ2, HAND1, ZC2HC1B, ZNF468, MDM2, TEX47, THRB, ZNF114, ZNF347, CYLC1, AQP2, OR2K2, TCIM, ATMIN, PICSAR, LYPD3, IL17F, IGSF22, PPP1R21, SEMG2, SLC8B1, CHFR, FAM238C, OTUD3, NMUR1,
KCNH5, GATA3, GRAMD2A, TTC23L, H1-8, TIAM1, C4BPB, GATAD2A, CROT, RASSF3, FETUB, UBTD2, RNF168, PI4K2A, RSPH6A, TRAV25, LOC100506999, LILRA4, RER1, ICMT-DT, AP5S1, TMC1, BANF2, NOG, WDR38,
SIGLEC5, MRTO4, PLG, BTBD10, GRHL2, CRYGC, NLRP7, KIAA1755, SCGB3A1, C7orf33, SAMD9, CST3, TMEM105, DPEP3, HCRTR1, SYTL1, LINC02907, DSC1, SNX6, SUGT1P1, PLGRKT, PCNA

Low expression (355):
INTS14, SLC15A4, RTL5, LAS1L, SUPT6H, WDR19, LANCL1, LTAP1, SANBR, SCN11A, RP9P, RASAL3, TXNDC16, SLC23A2, CYB5D1, STX10, RADIL, IPO9, PPBP, DCP1A, KCNB1, NSUN3, BCKDHB, RCCD1, OAZ2,
FMC1, RAP1GDS1, ARL13B, ZBED3, MTG2, PRG4, DHX30, HMGXB4, MTMR4, USP13, RPGRIP1L, SETD5, STK36, ALKBH4, ZNF562, ANKS3, KBTBD2, EFCAB7, SPATA2, PPFIA3, AARS2, ARL8A, DACT3, ELMOD3, CRTC2,
KLHL41, DCAF7, TMEM131L, ASB7, C2orf42, SAMD12, RPS21, IFT81, RNF111, RFX5, MMUT, RBBP8, HNRNPU, CD320, ZNF609, RPS6KA5, MLLT1, FAM161A, PIP5K1A, ACTRT2, ZNF780B, CCP110, EYS, ERF, TADA3,
STAU2, KHDC4, STK39, POGZ, IVNS1ABP, ZNF526, BLTP2, CNST, AOC3, ZFP1, IL13RA2, CYP19A1, SCAP, PDK3, METTL13, SNRNP70, CISD2, HDAC5, LINS1, NAT9, STX6, METTL23, UNC45A, RPAP1, DPP8,
CXXC5, ZFP41, PATZ1, SYNRG, ZNF106, RETREG2, ZNF576, INSM1, APLN, TTC17, SLC36A4, CSNK1G1, ICAM4, ST3GAL2, GGA1, MLLT6, CCDC32, TMCO6, CYP21A2, ZNF519, IL20, DMGDH, RO60, SNX1, IGFALS,
CAGE1, IVD, PDP1, CLDN14, GLB1L, POLDIP2, TSN, SMIM43, NPHP4, C2, EIF1, KCNQ1OT1, SST, SLC38A12, GET1, FASTKD4, LONP1, MTURN, ISLR, DNAJC27, UCKL1, FBXO9, CEP350, LCORL, AP1S2,
OAT, NDUFAF3, TLK2, CFAP44, GABRB2, CEP68, AGA, AGTR2, CYP11B2, TNRC6B, MAST3, CYCS, TRAF2, HDAC3, MSR1, TERF2IP, HIF3A, ZNF771, SPG21, OXCT1, SFI1, PIGS, CERS2, RAD21-AS1, LIPJ,
SAMTOR, IP6K1, NELFCD, DVL2, IYD, ACVR1C, EIF4ENIF1, PLEKHG5, LDB1, ATXN7L3, ERCC4, KCTD6, PLEKHH3, CTF1, PIAS2, RHEX, CD82, TMED6, ZNF713, CDC5L, NAA38, DHRS4-AS1, QPCTL, CLDN8, PRUNE1,
ZNF428, MAPK15, PIKFYVE, NCDN, C3orf18, CCDC88A, E2F5, PRR7, MEF2A, NFKBIL1, TXN2, LPIN3, RCBTB2, BMP8B, INKA1, TRAF5, MICU1, LRRC37B, SYMPK, GGT7, FAM167A-AS1, UBE3A, CBX6, RFX7, BAP1,
TEX261, NUP42, PYCR2, CSGALNACT2, LOC401068, PSME1, GKAP1, PIGB, FAM216A, ZSCAN10, PTPN9, SIGMAR1, TRRAP, SORCS1, TWF2, APH1A, KLF13, NIPA1, COX6B1, AAMP, CYP2R1, TSC22D4, EIF2AK1, THAP11, ENY2,
TMX4, DYRK3, IFT38, POLG, RNF123, LRRC37A3, G6PD, KLHL12, SAMD4B, FOXE3, GPR22, TCF12, LYSMD2, RNF130, KCNJ12, THSD7A, ERCC3, TMEM151A, MIR4453HG, PABIR3, WDPCP, RNF40, TRIM4, TCEAL3, HDHD5-AS1,
MANEA, CRMP1, NR2C2, SQOR, LOC440028, CXXC4, HYAL2, RELB, COX8C, BRWD3, LOC100507443, ATF2, AGPAT4-IT1, USP39, LOC257396, FHIP1B, EIF4A3, BPTF, GMEB2, C20orf96, IFT122, DDX17, LRCH3, HNRNPUL1, TMEM185A,
ATXN2L, IRAK1BP1, WDR27, JMJD6, TOMM40L, ING5, GPR155, IFT172, VPS37D, MXI1, ZNF251, LY6G5B, GPRASP1, USP42, PIGM, BAIAP2L2, SEC22C, ZBTB41, RPS19BP1, CBFA2T2, CGGBP1, CRNDE, BMP3, NLRX1, COPS7B,
PLEKHG4, TP53BP1, GK, BBS1, ST3GAL3, DHFR2, PNPLA2, KLHL8, TBC1D31, RMDN3, MTMR14, EOLA2, ALX3, KLHL20, LOC729164, GABPB1-IT1, INTS9, SPATA22, ACTR8, HM13, MSL1, DCC, LOC100505870, FBXL19, CD8A,
MORC2, GPR108, ZNF546, KCNA7, IFT52
